PMC2666391__F2
Homo sapiens, Harmonizome dataset PFOCR Pathway Figure Associations 2024

Toll-Like Receptors and Corneal Innate Immunity (Pathway Figure Optical Character Recognition, )

Study: PMC2666391
Link: https://pfocr.wikipathways.org/figures/PMC2666391__F2.html
Set type: pathway
Association: protein-pathway associations extracted from figures in published literature
Measurement: association by literature curation

Genes (11):
CD14, ICAM1, IL6, LTA, MYD88, TLR3, TLR4, TLR5, TLR7, TLR8, TLR9
